# RFX2 (regulatory factor X2)

Organism: Homo sapiens
Source: ChEA3 tissue library, adipose
Content: genes co-expressed with the factor in samples of this tissue

Co-expressed genes (300):
NFATC2, TRIB1, ARID5A, SOCS3, NFATC1, UBE2CP3, KDM6B, ADAMTS4, SLC25A25, RP11-486B10.4, ELL, FOSL2, RPL3P6, SEMA4A, DLC1, CSRNP1, ETS2, PLK3, GPRC5A, PPP1R15B, RP11-16E23.4, TEDC1, CTD-2036J7.1, RP11-86K22.1, NFKBID,
LETM2, SPATA31G1, RP11-274J7.3, LMNA, ETF1P2, PPRC1, RPS20P22, FOSB, PDCD1, LONRF3, ADAMTS9, CHD1, ZNF460, SELE, MCL1, RPL12P31, SBNO2, CEMIP2, MIDN, MYC, RP11-745A24.1, RPS20P15, MARK2P8, JUNB, MAP3K14,
C11orf96, RP5-916O11.3, KLF4, AC096921.2, JMJD1C, RP11-392A14.9, RPS16P5, ZFP36, TSC22D2, ACSM6, RP11-631M6.3, C11orf91, PRELID1P3, AC073410.1, CTC-232P5.4, HIVEP1, RGPD5, SLC2A3, LRP1, RP11-391L3.5, NRXN1, AC005105.2, RP11-47A17.2, C2CD4B, DOT1L,
RP11-384A12.1, USP36, BHLHE40, PIM1, NOS3, RRP12, UBR4, PPP1R15A, PER2, ADAMTS1, MAP3K8, RP11-367H5.8, TREH, SPTBN1, THBD, PTPRS, SMG1P1, ANK2, ALDH7A1P2, SIK1, PEBP1P3, GAS7, BANF1P1, CNKSR3, ITPKC,
NLRP3, RELL1, RP11-484L7.2, RP11-293A21.2, AKNA, RP11-571F15.2, EGR3, RP11-436M15.1, SMG1P3, OR52N1, RP11-117N2.2, EVA1C, LMTK1, RP11-254B13.4, SAMD4A, SERTAD1, FBXW4P1, TMEM14EP, RP11-453N18.1, RP11-193I22.2, AC002543.2, AHNAK, ADGRB3, AL136097.1, RP11-43D4.2,
DUSP1, SLC25A44, PDCL3P5, ATP5PDP4, SIK3, NFKBIZ, BLZF2P, MMP19, ATAD2B, RP11-312B8.2, ZNF407, TLNRD1, RP11-216N14.7, RDH16, EIF4EP1, VPS13D, BTBD18, RP11-320P11.1, PLCG2, BACH1, FCAR, HUWE1, UPP1, ANKLE2, TVP23CP1,
CDH19, DYNLT4, RP11-271C24.3, MACF1, ARHGAP26, TRRAP, TPMTP2, KLC1, IL4R, RTEL1-TNFRSF6B, DGKG, HECTD4, RP11-456P18.2, RNF113B, GPRC5D, RP5-979D14.1, AKAP13, OR52N5, NFKB1, RP11-536C10.3, ATP11A, FCRL5, BRD1, PLSCR2, SPSB1,
REL, SOD2, ARID5B, RNF122, GADD45B, SEMA6B, EMP1, ARAP2, NR4A1, NR4A3, DNHD1, PNRC1, ITGB8, SMG1, RALGAPA2, AGO3, CCDC85C, PPP1R26P1, RP1-168P16.3, SYNE3, NAP1L4P1, AC009060.1, CDC42EP2, RP1-47A17.1, RCC2P6,
RP11-420A21.1, ZBTB43, IL6R, HIPK3, CFAP69, TVP23CP2, UGT8, INO80D, RALGDS, SOX17, FAM135B, TNXB, SZT2, RELT, SCART1, CCDC141, KMT2C, ARC, SON, TIGD1, HIVEP2, SYNE2, NDUFA3P2, AC005042.2, NUP153,
RNF213, CHSY1, AC079807.3, IRF1, DUSP16, PTPRE, ADGB, ERVW-1, DOCK4, RP11-354B3.1, RYR2, RP11-107K17.2, RP11-668G10.2, RP11-142L1.3, CAP2P1, RP11-646I6.3, RP11-631M21.7, AC109486.1, WDFY4, ATF3, IL1RAP, LPP, CCSER1, KIF1B, GRIK3,
JUND, TPH2, AC010240.2, RP11-629O1.3, SLC11A1, CCL2, EHMT1, RFX1, EGR1, ZBTB21, RP11-9J18.1, NAMPT, STAB1, KALRN, ADAM32, SPEN, VNN3P, KLF10, RPS26P21, ALMS1, KMT2D, MTHFR, WTIP, AC003080.4, AL928654.7,
CFL1P1, TAS2R46, RLIMP1, BEST2, AC002366.3, CHP2, PMP2, RPL4P6, MPRIP, AC068491.3, SHISA9, TP53BP2, UBR5, NDUFA9P1, IGHV3-6, ABL2, SUMO2P8, ZNF814, FP325331.1, C2CD4A, OTUD4, HERC1, BIRC6, TRA2B, ZZEF1
